Organism: Homo sapiens
Source: TargetScan Human 7.2
Method: predicted from conserved seed matches in 3' UTRs; 8mer sites are usually the strongest, then 7mer-m8 and 7mer-A1

Predicted targets whose best site is 7mer-a1 (117):
ABAT, ABI2, APBB2, ARGLU1, ARHGEF12, ARMC8, ARVCF, ATXN1, BIRC6, BMI1, BOD1L1, C1orf198, CACNA1I, CCND2, CDC73, CDV3, CLCN3, CLMN, CLYBL, CNOT2, COMMD3-BMI1, CPEB3, CPEB4, CREBBP, CREBRF,
CSDE1, CYRIB, DCUN1D3, DDX3X, DLEU1, DNAJB4, DOCK2, DSCAM, EDEM3, ENSG00000273217, EPHA5, ERP44, EVI5, EXOC7, FAT1, FBXL14, FBXO21, FOXN3, FOXP1, FRK, FZD5, G3BP1, GABPA, GFPT1, GLIPR1,
GNA13, GPC4, HECW2, HHIP, HIPK1, HIVEP1, IL10, IMMT, IPO5, KCTD16, KDM5A, KIAA1549L, KLHL23, LGSN, MAPK6, MARCHF10, MAT2B, MBD5, MBNL1, MCMBP, MED13L, MEX3B, MICAL2, MYLIP, NDUFB6,
NEGR1, NMNAT2, NSD3, ONECUT2, PANK1, PAWR, PLCL1, PNPLA8, PODXL, POLR1C, PRICKLE2, PTPN21, QTMAN, RAPGEF6, RBM7, RCAN1, RNF19B, RWDD4, SAMD4A, SC5D, SELENOI, SETD2, SLC2A1, SLC33A1, SLC5A3,
SLC9A7, SMARCA5, SMARCE1, SRPK2, TAOK3, TCIM, TMEM237, TMX1, TOB1, UBE2E2, USP1, WEE1, YOD1, YWHAE, ZEB1, ZFP69B, ZMYND11

Predicted targets whose best site is 7mer-m8 (157):
AGO3, PBRM1, CDH11, QKI, THTPA, GSK3B, UBE2W, ZNF638, PAFAH1B1, AFF3, OAZ2, ZFYVE9, RARA, MEF2C, DIPK2A, USP46, HNRNPUL1, DSTYK, LSM14B, EDIL3, HNRNPA3, MAP3K2, RRBP1, CEP63, MBNL2,
FLRT3, CSNK2A1, KLF7, TSHZ3, AGFG1, PLEKHA5, NFIB, TMEM129, NRK, ATP1B3, SYNGR1, EFNB2, PTPRG, AHCYL2, LCP1, RHOA, HEG1, PRKAA1, PGM2L1, TMEM25, G3BP2, FAIM2, MARCKS, TMED8, DCLK1,
SCG2, PCNP, APOC4, TRERF1, PCSK5, SHISA9, UBE2E1, STT3B, DEPDC1B, PELI2, SPTLC2, CAB39, BCAP29, SOX6, ITGB3BP, CELF2, PRKAR1A, RYBP, SOCS5, TFRC, GUCY1A2, RBM6, SLC35F1, LRRTM3, HSPD1,
CPM, RBFOX2, DPYSL2, UFD1, ZNF597, MIER3, CTDSPL2, TBC1D12, TSHZ2, MELK, NBEAL1, IDE, NKRF, EPM2AIP1, PTCH1, PAN3, PIGK, SESN3, PDE7A, TFCP2L1, NRIP1, NETO2, ZNF322, SRSF9, UBR7,
RORA, BCL2L11, DCTN4, FGF5, TBC1D23, PIP4K2B, CA10, GMPS, IKZF2, MEGF11, CASC3, NR3C2, CNST, LIPG, BTF3, FRMD4A, PEAK1, ZFHX4, WDR82, DNM1L, TCF7L2, RAN, NAV1, CTBP2, LUC7L3,
PPP3CA, SLC30A8, LIN54, PCGF3, SHB, CRKL, WWTR1, CDK14, TRPM7, GPR37, UBN2, TRAF3, NLN, NSD1, NUS1, FBN2, ZNF521, STX16, ZBTB10, SCAMP1, SCN1A, ATXN7L3, UBE2M, TNFRSF8, USF3,
DNAAF9, PTGR3, PIK3C2B, TAB3, ZFHX3, CCDC6, ARID1A

Predicted targets whose best site is 8mer (117):
- ACBD3 (acyl-CoA binding domain containing 3)
- BRD3 (bromodomain containing 3)
- CDK19 (cyclin dependent kinase 19)
- PSMD2 (proteasome 26S subunit ubiquitin receptor, non-ATPase 2)
- FOS (Fos proto-oncogene, AP-1 transcription factor subunit)
- CLCN4 (Cl-/H+ antiporter 4)
- DDIT4 (DNA damage inducible transcript 4)
- GID4 (GID complex subunit 4 homolog)
- TET3 (tet methylcytosine dioxygenase 3)
- MAP3K20 (mitogen-activated protein kinase kinase kinase 20)
- PSMD1 (proteasome 26S subunit, non-ATPase 1)
- ATP6V1C1 (ATPase H+ transporting V1 subunit C1)
- RTTN (rotatin)
- DDHD1 (DDHD domain containing 1)
- SOWAHC (sosondowah ankyrin repeat domain family member C)
- EPCIP (exosomal polycystin 1 interacting protein)
- LRRC28 (leucine rich repeat containing 28)
- KCNB1 (potassium voltage-gated channel subfamily B member 1)
- SAMHD1 (SAM and HD domain containing deoxynucleoside triphosphate triphosphohydrolase 1)
- POU2F1 (POU class 2 homeobox 1)
- MAP7 (microtubule associated protein 7)
- SMIM14 (small integral membrane protein 14)
- ARID2 (AT-rich interaction domain 2)
- EXT1 (exostosin glycosyltransferase 1)
- SIX4 (SIX homeobox 4)
- FHIP2A (FHF complex subunit HOOK interacting protein 2A)
- SLC9A6 (solute carrier family 9 member A6)
- BPNT2 (3'(2'), 5'-bisphosphate nucleotidase 2)
- ARRDC3 (arrestin domain containing 3)
- MSI1 (musashi RNA binding protein 1)
- STRN3 (striatin 3)
- NEURL4 (neuralized E3 ubiquitin protein ligase 4)
- ATF2 (activating transcription factor 2)
- ZNF516 (zinc finger protein 516)
- FABP2 (fatty acid binding protein 2)
- SCRT1 (scratch family transcriptional repressor 1)
- NABP1 (nucleic acid binding protein 1)
- SOAT1 (sterol O-acyltransferase 1)
- PDE4D (phosphodiesterase 4D)
- DDX4 (DEAD-box helicase 4)
- ACVR1C (activin A receptor type 1C)
- AFTPH (aftiphilin)
- PSMB5 (proteasome 20S subunit beta 5)
- NT5C1A (5'-nucleotidase, cytosolic IA)
- MMAA (metabolism of cobalamin associated A)
- FLOT2 (flotillin 2)
- USP44 (ubiquitin specific peptidase 44)
- DRGX (dorsal root ganglia homeobox)
- WBP11 (WW domain binding protein 11)
- NMT2 (N-myristoyltransferase 2)
- MYCL (MYCL proto-oncogene, bHLH transcription factor)
- VTI1B (vesicle transport through interaction with t-SNAREs 1B)
- APC (APC regulator of Wnt signaling pathway)
- TGIF1 (TGFB induced factor homeobox 1)
- TOR1B (torsin family 1 member B)
- YTHDC2 (YTH N6-methyladenosine RNA binding protein C2)
- DST (dystonin)
- SDHD (succinate dehydrogenase complex subunit D)
- STOX2 (storkhead box 2)
- ZNF432 (zinc finger protein 432)
- BCAS3 (BCAS3 microtubule associated cell migration factor)
- ZSCAN12 (zinc finger and SCAN domain containing 12)
- MTMR9 (myotubularin related protein 9)
- FZD1 (frizzled class receptor 1)
- SLC30A9 (solute carrier family 30 member 9)
- XKRX (XK related X-linked)
- BTBD7 (BTB domain containing 7)
- TMED9 (transmembrane p24 trafficking protein 9)
- GLUL (glutamate-ammonia ligase)
- MYO9A (myosin IXA)
- LPCAT2 (lysophosphatidylcholine acyltransferase 2)
- KMT2A (lysine methyltransferase 2A)
- KHDRBS1 (KH RNA binding domain containing, signal transduction associated 1)
- ZCCHC24 (zinc finger CCHC-type containing 24)
- SDC4 (syndecan 4)
- RANBP6 (RAN binding protein 6)
- TBL2 (transducin beta like 2)
- AP5M1 (adaptor related protein complex 5 subunit mu 1)
- JAKMIP2 (janus kinase and microtubule interacting protein 2)
- SYNJ2BP (synaptojanin 2 binding protein)
- MATR3 (matrin 3)
- EXOC8 (exocyst complex component 8)
- JMJD1C (jumonji domain containing 1C)
- SMTNL2 (smoothelin like 2)
- UBR1 (ubiquitin protein ligase E3 component n-recognin 1)
- RSPH10B (radial spoke head 10 homolog B)
- HNF1B (HNF1 homeobox B)
- LPXN (leupaxin)
- ERC1 (ELKS/RAB6-interacting/CAST family member 1)
- TARDBP (TAR DNA binding protein)
- C1orf52 (chromosome 1 open reading frame 52)
- STAT1 (signal transducer and activator of transcription 1)
- CHD2 (chromodomain helicase DNA binding protein 2)
- KLHL36 (kelch like family member 36)
- MEIOC (meiosis specific with coiled-coil domain)
- TDRD15 (tudor domain containing 15)
- HIBCH (3-hydroxyisobutyryl-CoA hydrolase)
- RFXAP (regulatory factor X associated protein)
- IREB2 (iron responsive element binding protein 2)
- RBM24 (RNA binding motif protein 24)
- ZMYM2 (zinc finger MYM-type containing 2)
- EPAS1 (endothelial PAS domain protein 1)
- ROS1 (ROS proto-oncogene 1, receptor tyrosine kinase)
- C8orf58 (chromosome 8 open reading frame 58)
- IL7 (interleukin 7)
- SRRD (SRR1 domain containing)
- ACO1 (aconitase 1)
- MFSD1 (major facilitator superfamily domain containing 1)
- ERMP1 (endoplasmic reticulum metallopeptidase 1)
- GOPC (golgi associated PDZ and coiled-coil motif containing)
- SREK1 (splicing regulatory glutamic acid and lysine rich protein 1)
- PIGM (phosphatidylinositol glycan anchor biosynthesis class M)
- GLG1 (golgi glycoprotein 1)
- RABGEF1 (RAB guanine nucleotide exchange factor 1)
- ASAP1 (ArfGAP with SH3 domain, ankyrin repeat and PH domain 1)
- TLK2 (tousled like kinase 2)
- SDC2 (syndecan 2)

microRNA family: miR-802
